Organism: Homo sapiens
Source: TargetScan Human 7.2
Method: predicted from conserved seed matches in 3' UTRs; 8mer sites are usually the strongest, then 7mer-m8 and 7mer-A1

Predicted targets whose best site is 7mer-a1 (19):
- VGF (VGF nerve growth factor inducible)
- SSBP3-AS1 (SSBP3 antisense RNA 1)
- NDST1 (N-deacetylase and N-sulfotransferase 1)
- G3BP1 (G3BP stress granule assembly factor 1)
- FKBP4 (FKBP prolyl isomerase 4)
- KAT7 (lysine acetyltransferase 7)
- CBX5 (chromobox 5)
- MARK4 (microtubule affinity regulating kinase 4)
- NKIRAS2 (NFKB inhibitor interacting Ras like 2)
- CYTH2 (cytohesin 2)
- DLGAP3 (DLG associated protein 3)
- IDH2 (isocitrate dehydrogenase (NADP(+)) 2)
- SMARCD1 (SWI/SNF related BAF chromatin remodeling complex subunit D1)
- CASP2 (caspase 2)
- RNF5 (ring finger protein 5)
- ZMAT3 (zinc finger matrin-type 3)
- RAB5B (RAB5B, member RAS oncogene family)
- PAK3 (p21 (RAC1) activated kinase 3)
- SRRM4 (serine/arginine repetitive matrix 4)

Predicted targets whose best site is 7mer-m8 (118):
ABCA9, AC006486.1, ACHE, AGAP2, AJUBA, AL020996.1, AMBRA1, ANKRD52, APOOL, AZGP1, BAZ2A, BMP8A, BMPR2, CCDC9B, CDC42SE1, CHRM3, CNBP, CRTC2, CTDNEP1, DBP, DDX6, DERL3, DLGAP4, DYRK1B, EFNA4-EFNA3,
ELAVL3, ENGASE, ERF, FBRS, FBXL16, FKBP5, FLJ27365, FLNB, FOSL2, GDF11, GDF5-AS1, GK5, GLYR1, GMPPB, GRM4, HM13, IGF2BP1, INO80, KDM2A, KLC2, KLHL26, MAMSTR, MAP3K3, MARK2, MED22,
METRN, MFAP2, MGLL, MKS1, MPRIP, MYBL2, MYO9B, NBEAL2, NFAM1, NFATC4, NFIX, NGF, NMNAT2, NPTXR, NRXN2, ONECUT3, OTUD7B, PA2G4, PAOX, PBX2, PCYOX1, PDE1B, PEX16, PITPNM2, PLPPR2,
PRKACA, RAD23A, RASAL2, RIMS4, RNF19B, RTL8A, RTL8B, RTL8C, S1PR1, SMARCC2, SMG6, SNPH, SOX12, SRRD, SRRM3, STK24, STK32B, SUPT6H, SYP, TBC1D16, TEF, THTPA, TMEM120B, TNRC6B, TPCN1,
TRIM41, TRIOBP, TSPYL2, TYRO3, U2AF2, UBALD1, UQCC1, URM1, USF2, VEZF1, VPS37D, WIPF2, WNT9B, WT1, ZBTB7B, ZDHHC5, ZNF609, ZNF787

Predicted targets whose best site is 8mer (95):
HNRNPUL1, LOC730098, METTL27, TRNP1, SLCO2A1, ELOVL3, ATP8B2, LHX6, TGFBR3, ENSG00000267618, RNPEPL1, UBE2R2, TCF23, PKIA, MAP7D1, THBS3, GLP1R, NTN1, FAM222B, GAL3ST4, CYP4F22, ODC1, DCUN1D3, BAP1, DOLPP1,
CREBZF, NACC1, CELSR2, TSPAN3, RNF43, GRM1, RPRM, MYO1D, KLHL3, CADM3, ADISSP, EIF4A1, CNTN2, H3C11, GRHL2, TMUB2, THRA, FMNL3, DVL3, GRWD1, NNAT, RASL10B, NGFR, BCAS3, PER1,
ARB2A, FOXP4, SPRED3, AK1, WWC1, SMIM3, NAGPA, N4BP3, YIF1A, SLC24A4, SRM, TOM1, ATXN7L3, ANGPTL2, ZMYM4, PDAP1, RFFL, NAV1, GLIPR2, ASB14, RABIF, AC010441.1, ARK2C, ZNF772, AP2M1,
EVX1, KCNK5, TMEM41A, PLCB1, KCNC3, ASB6, FAM168A, NUMBL, ATF7-NPFF, ZNF608, NAALADL1, SYCN, SHLD1, ATG13, NUCB1, ERBB2, SHANK3, MED16, SLC20A2, DAAM2

microRNA family: miR-423-5p
